# Bleb

Organism: Homo sapiens
Source: Harmonizome dataset COMPARTMENTS Text-mining Protein Localization Evidence Scores 2025
Set type: cellular component
Association: protein-cellular component associations from automated text-mining of biomedical literature
Measurement: association by text-mining

A cell extension characterized by rapid formation, rounded shape, and scarcity of organelles within the protrusions. (Gene Ontology, GO_0032059)

Genes (1000):
MYH14, RPE65, RHOA, EZR, TGFB2, FN1, ROCK1, DIAPH3, TGFB1, CDC42, FBF1, RDX, ANXA5, CASP3, AKT1, GLMN, LMNB1, MSN, BEST1, VCL, FLNA, TLN1, FRAS1, ARHGAP22, FREM2,
TLN2, FREM1, PLAT, TEK, CCN2, RHOC, CFL2, MYL2, GAPDH, SRC, EGF, IL6, PIK3CA, CNGB3, CNGA3, IL1B, INS, TNF, WAS, FZR1, PIEZO1, LMNB2, ARHGAP24, FLNB, MYL12B,
PIK3CG, CTTN, CCL2, HCLS1, GRK1, CLSTN1, PIK3CB, FREM3, ABCA4, CXCL8, FSCN1, ANLN, WASF2, LIMK1, MYLK3, PXDN, PXDNL, CD4, PPP1R12A, IFNG, RPGR, MPZ, MMP2, CHEK2, FLNC,
MLF2, ARR3, CD8A, EMD, TP53, EGFR, BANF2, CYCS, MMP9, MYL9, SCN8A, CD44, CDH17, WASL, PECAM1, MMP14, ARHGEF2, BCL2, SCIN, TOR1A, FMNL1, DDI2, MTOR, CTNNB1, MYH9,
LMNA, GSN, PTK2, MYOC, VASP, PDE6B, TOR1AIP2, CXCL12, PANX1, FHOD1, MYC, IL10, CD63, H2BC21, CASP1, ARF6, FLCN, TJP1, ROCK2, ICAM1, IFNA2, PTPRC, PLG, CASP8, RND3,
CEP290, RLBP1, TSG101, SUN1, FGF7, FGF10, RCVRN, CDC42BPA, IL2, CHAMP1, DNAH8, MYH10, CD9, KDR, FGF9, FGF8, ARHGAP35, COL1A1, ERLN, CCM2, FGF4, FGF22, FGF16, FGF6, KRIT1,
FGF18, FGF3, GUCY2D, CAV1, FGF20, FGF5, FGF17, CD81, RHOB, GNAT2, ERBB2, DEFA5, EPS8, MYH2, PGF, FASLG, UTRN, IFNA13, ERVW-1, ANXA8L1, RTKN, IL1A, SYNE2, CASP9, IFNA21,
IFNA10, IFNA16, IFNA7, IFNA8, IFNA14, IFNA6, IFNA5, SMAD2, PFN1, ARHGEF12, SMPD1, DOCK3, FMNL3, ARPC2, CDH2, TOR1AIP1, IFNA4, PHGDH, FMNL2, ATP12A, SUN2, BANF1, ATP4A, MERTK, SCN2A,
PTEN, MCF2L2, TOR3A, TOR2A, TGFB3, LBR, F3, MYOCD, IFNA17, PIEZO2, ACTN4, PAX6, CRX, TLR4, ERVFRD-1, DIAPH2, MLKL, IFNA1, MMP1, FUT3, ERV3-1, BAX, GNAQ, LOX, PDCD10,
CD34, VPS4A, RAB5A, MAPK3, TIMP1, IL4, DNTT, PDE6A, BCAR1, PDPN, STAT3, TRPV1, CDH5, MAP3K3, FBN1, COL18A1, PFN4, ITGAM, PFN3, ENG, ARHGEF11, DMD, STARD13, MMP3, PLEKHG6,
ARHGAP1, CALM3, TLR2, PARP1, ECT2, RIPK1, CSF2, RNASE7, BAIAP2, GFAP, NTRK1, DCN, DYSF, ADD2, RIPK2, GSDMD, FLT1, CNTF, CBL, SYNE1, ADD1, CXCR4, POU5F1, BCL2L1, IL18,
THY1, CALML3, ADD3, PLEK2, PDCD6IP, NXNL1, JUN, CALML6, CALML4, ZYX, CALML5, SLC9A1, RAB27A, DAPK3, LOXL2, SOX2, ST20-MTHFS, RIPK3, PLEK, RHOD, BSG, TIMP2, KIT, SNAI1, SRF,
TOR1B, ANO6, ESR1, ITGB1, XKR8, VCAM1, HIF1A, PIK3C3, GRK7, VTN, NGF, RABIF, STK10, CASP7, FASN, HMGB1, CASP2, ARHGDIA, TNFRSF1A, GNA11, PCNA, IL17F, VEGFC, HSPA4, EPHA2,
CD68, CSRP1, TRPV4, EDN1, MUC5AC, SERPINA1, CCND1, SERPINF1, DIAPH1, SPARC, NFKB1, PDGFRB, ZMPSTE24, LAMP1, GDNF, NRL, CALR, OTX2, TRPM7, HBEGF, P2RX7, ANGPT1, CGAS, RBP3, SFTPD,
VSX2, LGALS4, VEGFB, BRAF, SYNGAP1, FOLH1, AIF1, CXCL1, USH2A, MYO7A, LOXL1, MRTFB, ZNF395, CD47, ANXA1, KNG1, H3-3B, CFH, VWF, ITGA2B, CD59, FUT1, IGF1, ITGB2, CYP1B1,
RHOJ, TTF2, H3-5, H3-7, H3C13, H3-4, H3C7, FUT2, RAB11A, ITGAX, SLCO6A1, RAC2, GPT, SERPINE1, BDNF, ARMS2, IQGAP1, NANOG, PRPH2, AIPL1, C3, SMAD3, HSPB3, CAPN2, HSPB2,
CIB1, GNA12, CXXC1, FGF13, EPCAM, PMEL, HSP90AA1, CCL19, DEFB103A, CD86, SEPTIN6, LIMK2, TNFSF10, CDPF1, CD40, ADAMTS10, LEMD3, HEYL, IFNB1, PRKCZ, SPTAN1, APAF1, CCL5, SHH, CORO1B,
BIN1, GLB1, DIABLO, NT5E, HSPG2, NCKIPSD, NLRC4, DEFB1, PDGFRA, MAP2K1, XRCC5, SST, HSPB1, AMPH, LYVE1, MFGE8, DES, SSH3, CFTR, AXL, FLT4, CTSB, MITF, PPARG, RHOH,
PROM1, SLC7A11, LTF, EPHB4, CCR7, UCMA, TAC1, SPTBN1, CD19, KLF4, MYL6, PRKCA, MINDY4, ILK, FCGR3B, CAPN1, LOC124905743, SMAD4, CSF1, ITGB3, SYNE3, PHACTR1, FOS, CXADR, DOCK10,
BIRC5, GJA1, BCL2L11, PRKACG, MAPK11, CD80, GZMB, C1QTNF5, PLCD1, PRKACB, CXCL10, ACE, SLTM, DNM2, ICE2, ENTPD1, CALD1, CDKN2A, CD274, TGFBR1, PDCD6, CD82, SELENOF, ARHGAP26, PLEC,
HSP90AB1, ACTG1, MRTFA, IL13, CCL21, KRT18, ACTN1, XIAP, TIAM1, SDC1, TRPA1, DAAM1, PTGS2, WASF1, SYNE4, NCKAP1L, TNFRSF10A, SMAD7, FOXP3, TRIM72, SERPINH1, TFRC, OCLN, POU4F2, ADGRB1,
ATG7, PROX1, MPO, CTRL, CD1E, P2RY2, NEDD9, CHML, HMGN5, TGFBI, SCN4A, VDAC1, INF2, BECN1, OPN1MW3, SMPD2, SDCBP, EPB41, LYN, FMN2, DICER1, CD207, ZEB1, KCNK2, NINJ1,
PSMD5, ARHGEF1, TYR, CTSS, GNA13, MYD88, GSDME, H2AC20, H2AC19, HNF1A, THBS1, MARCKS, MCF2, HRAS, IQCB1, IKBKB, MAPRE3, SIGLEC1, CD1B, IL5, OPN4, PMCH, CTTNBP2, GUCY2F, SOX9,
NPFF, PLD2, PDGFB, MUC1, ATG5, MCL1, BMP4, TLR3, PLAU, NRAS, SELL, KIF13A, CCL4, LCE1F, CD1D, RSU1, CKAP2, MYL12A, DOCK1, TMEM123, SELENOP, ACVRL1, TP53BP1, RHOG, NF2,
PPP1R9B, HPRT1, MAPK8, ANXA6, ELANE, CFLAR, PMAIP1, LCE1E, SLCO2A1, ALK, STAT1, EPHA1, ANGPT2, ITPR1, FADD, BAIAP2L2, AMOT, ITGA5, RACGAP1, COL6A6, RNASE1, TLR9, CCL3, GBGT1, BAIAP2L1,
GP1BA, DNASE1, RPGRIP1, DAPK2, GNA14, FLOT2, ENPP2, RASL12, DDR1, CHMP5, GRPR, BRK1, PRR14, TWIST1, ABL1, KRT14, VEGFD, SMPD3, AGXT, EPX, WNT3A, SLC2A1, TMOD3, PPP3CA, PRG2,
SLC4A9, COL3A1, NANOS3, MYLK, LIMA1, APP, ANXA2, SRGAP1, STMN1, CSE1L, AIM2, LPAR1, FYN, LPAR2, SSH2, NMNAT1, ARHGAP17, GNGT2, ITGA2, CAV3, ATP11C, RPS14, MAPK12, AQP7, FOXC1,
EFNA2, GSK3B, TNNT2, MAP7, MAPK1, WASF3, CDK1, SMTNL2, COL1A2, GAP43, CRK, PLAUR, GATD3, PKN1, ITPR3, MAPK13, SCN5A, NFKBIA, RAB35, ENTPD3, KRT5, RAPH1, CD1C, LCE1D, CHMP6,
TACR1, TGM2, NUP50, NAIP, PODN, GDF2, PKN2, ARF1, S100A8, TGFBR2, PTPRB, ARL13B, RBFOX3, RHOU, KLHDC2, PLXNB2, TOMM20, TRPV2, PODXL, RDH5, CD24, MYCBP2, LMO3, ARRDC1, CHMP7,
AQP3, CASP5, AGRN, ZSWIM6, ITGAV, GPC1, RAB27B, TGFB1I1, FOXN1, ICAM3, TIMP3, RNF138, RGPD2, CA9, MEFV, NCAM1, SSH1, NID1, B2M, YAP1, CDC42SE1, TNFRSF10B, MAPK14, WHAMM, RANBP2,
PHETA1, CTSD, VAMP7, PGK1, KRT3, NLRP3, TLR5, SELE, SNAI2, TRADD, CHMP2A, ENDOG, AQP9, IL7, GABARAPL2, CSF3, SCARB2, PDE6H, NUP153, S100A4, ARHGEF7, MYO1B, RAP2B, CALB1, ACTR3,
ANPEP, MYH11, VAV1, CDH15, CD69, POU4F1, FCGR2A, GRB2, GABARAPL1, HSPA5, MFN2, ENTPD8, SUMF2, KCNK4, RHOF, HTRA1, TRPM8, HSP90B1, ENTPD2, CCDC120, ANO5, PTPN11, PYDC1, CDK4, RALA,
CITED1, VAV2, PIKFYVE, PGAP2, ADGRL3, PLK1, POTEF, MTSS2, ATM, DHDDS, XPO1, H2AX, CTRB2, AHCTF1, KERA, NES, GNG8, EEA1, VAMP3, CTRB1, RNF7, GYPC, MYH1, TMOD4, PDGFA,
GYPE, VIM, TERT, ZEB2, KITLG, ITGA6, FGF1, SOD1, PRKAR1A, CMA1, IL33, SDC4, CDKN1B, PRPF38B, SYTL5, NUP98, SIX6, TMOD2, MAP3K13, CTNND1, RDH12, ARF3, CCR2, PCNT, SLC5A3,
ARPC5, SEBOX, CLIP1, PACSIN2, RAP1A, NR2E3, F11R, NLRP9, HEBP2, ANXA7, GOLPH3, RASL11A, ANXA4, PREX1, ABI1, SOX10, MYL11, ARPC1B, EIF2AK3, DKK1, SYTL3, LCK, CCNB1, CD209, KRT12,
PF4V1, LEMD2, CD40LG, PKM, GJA8, ZFPM1, CA14, L1CAM, P4HA2, STOML3, CA8, NOD1, VPS36, TTR, DDX53, CTLA4, ASPH, ACTA1, GSDMA, CXCR3, WT1, PGR, CRY2, PDE6C, NEXN,
CD28, NOG, VPS4B, MUC4, LRAT, NLRP1, GPT2, TNNI3, PANX3, HGS, PDPK1, KCNA3, CSF1R, ACE2, CSK, KRT1, CA5B, GLUL, HAS2, BCL2A1, NOD2, SHROOM3, FLRT3, EPRS1, SCN1A,
MAP3K12, PSMC2, ACTA2, ITGAL, CTNNA1, HMOX1, CYP3A4, RUNX2, TMED7-TICAM2, CBX5, KRT8, CD46, NECTIN1, RIGI, STOM, MFN1, RAB6A, GRM6, SMN1, TIMD4, TYRO3, IL11, GABRQ, SDAD1, LRIT3,
LIF, EMX1, RRAD, AAMP, CA13, DCT, DEFA6, NF1, MTFP1, KIF14, LGALS3, HAS3, CX3CL1, CD2AP, CCNA2, AURKB, SERPINI2, FOXE3, LAMP2, CD36, CIBAR1, TJAP1, AGTR1, SYK, PCSK1,
CYFIP2, CXCL11, FUS, CLDN2, CFI, GNRH1, TMEM98, PAK4, GPR87, CA5A, RASL11B, PLEKHF2, HLA-A, THBS2, HSPA8, TXN2, NOX4, CKB, PHC3, CAV2, CDH23, AOC3, FRMD6, CPAMD8, ACTR2

Link: http://amigo.geneontology.org/amigo/term/GO:0032059
